# P35226 (part 6 of 11)

Organism: Homo sapiens
Source: GTRD 20.06
Method: at least one ChIP-seq meta-cluster of the factor in the promoter, -1000 to +100 bp from the transcription start site

Bound genes, continued:
IGSF8, SPRR2C, SEL1L2, STK24, TAS2R6P, RNU6-288P, SMAD3-AS1, AL442125.1, KLHDC9, NAA11, VSTM2L, ADAMTS7P1, SNORD101, ENSG00000263958, ENSG00000283198, HTR3A, AL391335.1, AL132796.1, XIAPP3, ENSG00000215165, ENSG00000232273, NRSN2, EXO5, ARL6IP4, STK25,
ENSG00000215398, LINC01254, CLDN11, AC106875.2, ENSG00000258417, ABCB8, AC067945.2, AC001226.1, SUCLA2-AS1, DHFR, LILRB1, JTBP1, CMTR2, ENSG00000257074, SETX, AP000753.1, ITPR3, RPL23AP16, SMG7, COX7BP4, SCART1, MED13L, SKA2, ENSG00000260057, L3MBTL4,
TMEM215, ENSG00000250309, PEMT, AC026785.3, ZNFX1, AC078842.1, ENSG00000235594, SHISAL2A, RALBP1P1, LOC100533622, ACER2, ENSG00000271664, LOC100420066, PIP4P2, ENSG00000279936, SPINT1-AS1, STRAP, PWP1, ENSG00000248290, DGAT1, IQGAP2, FLT4, ACTA2, NOL3, PHACTR3,
LINC01627, IK, TUBGCP6, DKFZP434A062, BATF, ENSG00000226886, NAV1, UBE2Q1, AC010997.3, ENSG00000271251, SNX22, H2AJ, LOC105369167, ST3GAL1, SLC7A11-AS1, AL009181.1, AC026474.1, RPH3A, ENSG00000272195, AC092468.1, ZNF408, AC010969.2, SLC22A24, RPL10AP12, CHUK,
ATXN7L1, TIGD1, AC022469.2, TMEM53, LOC100128093, AAGAB, TFPI2, SRXN1, AC073508.3, ENSG00000273154, AC112236.2, ENSG00000215486, LOC100418885, ENSG00000259467, AC005332.1, ZNF503, PHLDB2, ENSG00000226945, MGAT4B, GALT, ENSG00000258773, FA2H, LOC124907725, CHTF18, ENSG00000213082,
GNS, ENSG00000224869, AC009269.3, ENSG00000278860, HSPB9, C21orf91, REXO1, AC092140.2, TPRKBP2, KLHL7, ENSG00000280257, RBM22P4, SGSM1, ENSG00000259033, ENSG00000253428, ERI3, ENSG00000186743, ELP5, SUGT1P4-STRA6LP-CCDC180, RNF220, BMS1P10, BCAS3, LOC100129527, TSEN34, CDC50A,
RNU4-51P, FBLN5, ENSG00000227671, AC079949.1, ZNF445, LOC105369728, ENSG00000257402, FRAT1, ENSG00000250560, APOBEC3F, ENSG00000279718, AC005303.1, IGF2BP3, RNF113A, EDIL3, AC100775.1, EARS2, HAUS4, STK16, ENSG00000237126, AGBL2, ENSG00000228430, AC004471.1, LRRC59, CCNO-DT,
ENSG00000277119, ENSG00000273750, PFN2, PERP, LINC01361, RNA5SP177, AC093871.1, CYP4F60P, GJA5, LOC124905069, AC103719.1, GPHRA, CMC1, CKS1B, PARD3B, ENSG00000259425, AC012103.1, LOC105373352, TSC1, ELMOD3, UGGT1, ENSG00000264589, RUSC1, LINC02093, SLC16A3,
LRRD1, EGFR, DOCK2, TCHHL1, HMX2, TRPC6P9, RPL5P33, ZC3H13, TTC23L, AC254629.1, GTSE1-DT, HAAO, AF015720.1, TUBA1C, DSCAML1, ILDR1, ENSG00000253390, TMEM35B, LINC01291, AC068831.6, ABHD5, PROS1, MTND2P11, ENSG00000237249, SNX2P2,
ENSG00000270282, ENSG00000225652, AC007996.1, MIR342, TRDD3, SNX17, NANOS1, NASP, AC138932.5, EGR3, RNU6-823P, TAOK3, ENSG00000278009, SLC26A4, PGF, UNC50, TSPEAR, ENSG00000259657, TIFAB-AS1, STC1, BTBD3, BDKRB2, POLR2D, ENSG00000279821, RNA5SP492,
PRPH, SLC52A2, TSACC, DNAAF11, RN7SKP6, ENSG00000259992, MTHFD2L, RPL39L, SLIRP-OT1, ENSG00000267559, USP47, LOC101927511, PLEKHM2, MCC, SLC75A1, FGF22, ACTR2, MIS18A, RNVU1-2, AC025280.2, ENSG00000218749, SNHG15, BMF, MED13, C17orf58,
NHSL1, POU4F1, TNFSF13B, PRR14, ENSG00000273249, ZNF263, ELOA-AS1, ENSG00000237170, MAP6, ENSG00000276771, BICD1, CNIH2, SLFN13, SNORA5C, LOC124900555, RN7SL468P, CLASP2, ENSG00000231366, MIR4635, CETN3-AS1, DIPK1A, SLC22A1, ENSG00000235090, AF111169.1, NTPCR,
LOC100419572, RAB2B, ENSG00000234699, ENSG00000250049, ENSG00000263934, AC133634.1, SP5, LINC00463, ENSG00000279505, NOSIP, ENSG00000243930, RPUSD4, PRR29, MROH2B, ENSG00000260014, PACS1, SACK1D, SDHAF1, RHPN1, KRTAP10-1, IL1RAP, IGLV3-25, RPS6P1, AC099786.3, GSPT1,
KIF16B, AL157834.1, ENSG00000270434, ASCC3, U73169.1, ENSG00000218980, PPFIA1P1, ENSG00000278797, LINC01082, CDC7, RASAL1, RNU1-151P, ENSG00000250770, SNTG2-AS1, RN7SKP258, SNAPC5P1, NCBP2, LINC02356, CCDC74BP1, CNGA4, SPMIP4, TPT1P3, AMPD2, PRPF31, ITSN1,
LCN15, EMX2OS, ENSG00000214003, CIAO2B, APOO, ENSG00000249116, COPS8P3, BCL10, MTIF2, ZC3HAV1, AC091544.4, LYRM7, ABLIM3, ENSG00000243440, ENSG00000269145, PSMA7, ENSG00000259050, UNC80, NDUFAF5, SYCE1, AC016586.1, CA10, ANXA2R, NT5DC3, NUSAP1,
ENSG00000246889, ENSG00000271606, AK3P3, CYP20A1, MAP4K3, AL033528.2, ENSG00000271299, CCL22, RNU6-283P, AL359921.1, RNF138, ENSG00000256292, NAT14, LINC02432, AC087257.1, SEPTIN7P1, KEL, DPM3, RNA5SP159, RNU6-844P, CEMIP2, LOC100418965, HAMP, ADH5, LETM2,
ENSG00000268061, SPATA2P1, MRPL33, EGFL8, ENSG00000279865, YDJC, SNORD116-8, KCNK3, AC011595.2, MUC4, SESTD1, LINC01414, ZNF76, AP1M1, RBMX, RN7SL756P, SCAF11, IVD, PSME2P1, RPL31P49, CFDP1, CTNNBL1, ENSG00000231561, HSP90AA1, GFRA2,
H2AC11, LCORL, RN7SKP192, HERC2P2, MEGF6, SCNN1G, BRMS1L, PSMD13, CTPS2, ASAH2B, ENSG00000237620, CORO1C, USP49, PRODHLP, PPP1R13L, HPS4, ENSG00000259054, AK3P4, ENSG00000233070, ATP1B3, OXSR1, ACSF2, TULP3, ENSG00000221990, ENSG00000224007,
PID1, GALNT12, DCP1B, KLRG2, CES1, DDHD1, KLF3, AC025539.1, TFGP1, CHRDL2, AC096564.2, GNB3, NDUFA6-DT, AC034229.3, ENSG00000255198, HLA-DQB2, ATP10B, OR7E91P, ENSG00000249050, DLGAP1-AS4, PRPF38B, ZNF479, ENSG00000214796, DCAF1, PALB2,
SFTPC, ARHGAP29, MIR4522, AL137127.1, CHIC2, PHB2, KRTAP4-4, ZNF254, SCRN2, TRIM25, OAZ3, ENSG00000234174, ZWINT, TMEM123, CDRT15L2, ENSG00000224311, ENSG00000267604, CYTOR, INTS13, ENSG00000230530, ENSG00000224486, ENSG00000279152, LOC100996437, POLDIP2, LINC01558,
YPEL4, ENSG00000275674, AC008897.2, RAG1, RN7SL600P, BMPR2, ACAD11, SYNJ2BP, ATP5MK, ENSG00000224854, ENPP3, HPN-AS1, RPL3P2, ENSG00000268751, CCDC169-SOHLH2, HDAC9, ENSG00000254733, AC068722.2, TVP23C, NELFA, TRAJ50, AC009505.1, RNU5B-1, PRANCR, AC011676.1,
GTF3C5, AC006205.1, SRPK1, SEMA5B, ASCL1, SPTLC1, SEMA6A, LINC01409, ENSG00000271064, PTPRR, AP001619.2, ENSG00000253894, LINC00618, RPS3P6, ENSG00000278678, TMEM14B, ATG101, CSTF2, RHEX, IER5L, DUSP3, RPL21P107, EXTL2, RNA5SP304, FGF14-AS2,
SET, ALOX12B, ENSG00000270533, ENSG00000267352, ENSG00000230482, LCN12, ZSCAN18, AP002770.1, CCL25, CRYGN, GJA3, ENSG00000229508, PABPC4, LINC01551, MIR4787, KRT6B, GPR63, SEPTIN11, RN7SKP9, MTIF3, ENSG00000244627, ACVR1C, ENSG00000241022, MMP11, YWHAQP9,
AC129492.2, OR8B4, TRAJ60, PAQR5, CNNM1, LOC105376713, MIR4487, AC012508.1, EPS15, MIR3935, SLC6A1, LOC105376314, ENSG00000249819, GRK3, SLC30A6, RPS26P45, ENSG00000258311, UBN2, OR51D1, KIF13A, ENSG00000234262, PIK3IP1, RN7SL36P, RNU6-1247P, CYP1B1-AS1,
CLNK, LOC105377198, LMBRD2, CASK, HDAC2, ADGRF5P1, AP000873.3, KLF2P4, ENSG00000255063, LSM10, LOC101928682, ACP1, AP002856.1, SUPT6H, PFDN6, SPATA18, AC147067.2, TRBV5-6, SERPINA1, CAPN10, CIAO1, OR4C3, RPL17P26, AC022164.1, ENSG00000259322,
GUK1, SH2D3A, SLC1A4, AP003385.3, BMAL2, DHX33, FOXN3, SELENOOLP, ABHD10, ENSG00000264340, EPO, ZNF529, RPS24, DMTN, RN7SL160P, SLC2A1, HRH4, C9, PIN1-DT, ENSG00000283000, PELP1-DT, DOK3, CD83, C10orf95, LINC02947,
TMEM120B, TTC39B, ENSG00000224604, RIPOR2, GLT6D1, ENSG00000237804, ZNF296, MIR103B2, MYL3, ENSG00000250654, ENSG00000250564, TAT-AS1, RNF26, ENSG00000267116, DLAT, IKZF1, LINC01950, ENSG00000237557, TBL1X, PHACTR2, ENSG00000224653, FCHO2, GNG7, GJD4-AS1, AMH,
RTEL1, ELAPOR2, LINC02470, ENSG00000229511, ANKRD12, AC116351.2, FBXO9, STUB1, ENSG00000251151, LOC100130602, CIAO2A, ENSG00000281273, RPLP1, MAMSTR, DTWD2, RBM12B-DT, RNU4-68P, MIR4512, MTHFD2P3, ENSG00000268034, MITD1, AMY2B, TP53, PPP2R3A, ZDHHC16,
FAM220A, ELL2P3, DYSF, CAMKMT, ENSG00000279586, PMAIP1, LOC107984970, APRT, GNPAT, AL162311.1, MYO7B, TMEM71, MCF2L2P1, MDC1-AS1, OBSCN-AS1, ENSG00000223965, ENSG00000255045, GLULP4, ENSG00000238061, TCERG1, FBXL6, AC133539.1, WWP1-AS1, ENSG00000277611, ENSG00000253865,
ENSG00000279905, PDE8B, ENSG00000232999, POLRMTP2, PROX1-AS1, ZNF516-DT, FMC1, ENSG00000224555, AC137590.2, TM2D2, ENSG00000279886, DHX37, NPM1, EXD2, PLXND1, SMC3, PTCHD4, HADHB, RGP1, ATP7A, RPL22, LOC124902727, P2RX3, LOC100420347, PAX8,
PRCP, LRRC74B, VPS13A-AS1, PFKFB3, AC106873.1, LINC02090, AHI1, LOC441239, ENSG00000231162, WFDC1, TCF24, ENSG00000253961, AP3M1, CLPS, TRAV12-2, RN7SL297P, NRP1, PIK3R3, TMEM156, ENSG00000250574, AC007036.3, MIR654, LINC02381, ENSG00000229948, ENSG00000228590,
POLI, CTNND2, WNT9B, HSD11B1, AXIN2, SEMA7A, ENPEP, RNU6-1271P, SLC2A5, ENSG00000236015, MT-TT, RANBP2, ENSG00000272734, KIF26B, MIR4681, NCAPD2, SEC31A, LOC124904890, ENSG00000263020, LOC100288172, PRP4K, RFC4, MRPL40P1, KLF15, ENSG00000256725,
LOC105379051, XRCC3, FRG1HP, SGTA, WDR90, ENSG00000254105, FFAR1, HELZ2, MEPCE, AL135937.1, TIMM17B, UBE2V1P6, AGRN, GNRHR2, RC3H2, MRPL57P3, MIR9-1HG, TRIM55, CLCN4, JAK2, ENSG00000283299, F2RL1, FAM89B, ENSG00000258120, COPB2-DT,
TIMMDC1, LOC100288590, ENSG00000242771, UBL5, RN7SKP64, ENSG00000238058, C2CD4B, ADPRHL1, COX15, ENSG00000243766, ENSG00000253819, RPL36AP48, ZNF75D, ENSG00000258741, ENSG00000230323, ENSG00000277327, ENSG00000232467, RN7SL108P, MPV17L2, ENSG00000236318, THY1, POLG2, CXCR3, INCENP, FAM114A1,
ENSG00000282682, ENSG00000231228, ENSG00000255027, HDAC6, HPCAL4, PEX2, FAM241A, LINC02009, APOL6, PRKCQ, STK32B, ENSG00000275945, CCDC25, MCHR1, ENSG00000237298, DNAJA1, MIR6068, SNHG17, AC245014.3, ITGB2-AS1, ENSG00000232542, TAS2R5, GPR37L1, ENSG00000279174, TBX4,
SNAPC5, PCBD2, SREK1IP1P2, ENSG00000261637, ENSG00000218730, AHNAK, RNU6-388P, ENSG00000238143, AC005482.1, SPZ1, ENSG00000213050, ENSG00000255121, C1orf21, SLC16A1, SPICP5, SRRM5, ENSG00000215840, RPL18AP4, ENSG00000239783, LCEP4, PRRC2A, ENSG00000224764, SLC39A2, CEBPD, RASSF3-AS1,
ENSG00000234709, CHPF, CSPG4P13, FIGNL2, ZNF143, AC117373.1, AOC4P, STAG3L3, ENSG00000258777, AC002551.1, OR2S1P, DYNC1H1, AC078802.1, ENSG00000227945, ENSG00000237719, AC068389.1, SHOX2, RNF213, STARD6, RNA5SP494, GAPDHP47, RPL26L1, SLC39A12, ENSG00000267047, ENSG00000239517,
CRYBA2, PRAM1, CYP4F35P, LYSMD2, GCLC, ENSG00000274430, XKR6, ZNF667, DFFA, RN7SL491P, IGLV5-45, RAB28, AC025187.1, BHLHE40, ENSG00000204352, AC092296.4, IRAK1, RNF43, PKD1L2, SLC1A2, LIN28B-AS1, LRRN4CL, LOX, GPR20, LINC02944,
YTHDF1P1, LCIIAR, AL356218.1, LOC100422319, PHF24, KRT19P2, SKIL, ABCD1, MRPS15P1, CDC42EP2, TIMM21, AC145423.3, PIGG, ASXL3, OBI1-AS1, ADAMTSL4, AL160004.1, PCTP, PPIE, LINC01564, ENSG00000280852, BRINP3-DT, AC009812.1, CBR3-AS1, LINC00477,
MICOS13, AC007991.3, CNTNAP1, CACNA1A, CRACR2B, ENSG00000253560, ENSG00000269154, ENSG00000229228, AC067960.1, AL353803.4, GRIK5, ENSG00000196433, ENSG00000238021, ENSG00000275646, ZNF800, LINC02593, HSD17B11, ENSG00000172014, ENSG00000233410, ENSG00000280280, CD24, STK36, RPL32P23, SPTLC1P4, ENSG00000225745,
FEZF1, WDR4, ENSG00000278939, AL139807.1, TMEM175, CFAP263, AL121906.1, GCC2, SPEN, LRRC23, TRIP6, PTGES3, ENSG00000259669, PGAP2, AL591848.4, AP003900.1, SRSF1, SURF4, SIVA1, SLC25A1P5, P4HTM, GRIK4, GART, BCAS1, ENSG00000251396,
ENSG00000227852, AC231533.1, RPF1, ENSG00000253553, RNASEH2C, GPR85, ENSG00000274827, AL512444.1, IGLV1-51, LINC01020, AC005096.1, ENSG00000261868, AGPAT5, ENSG00000249898, ENSG00000242198, RHOA, MTREX, EI24, ENSG00000279423, MPND, ZMYND10, ENTPD4, KIF3C, RPS10-NUDT3, ELMO1-AS1,
AL358334.3, MZT2B, ENSG00000253111, ENSG00000278077, SLAIN2, AC006141.1, SGPL1, ENSG00000264630, ENSG00000264663, BAG5, SETD3, DIRC3, EIF1AD, WFDC9, GSG1L2, TRBV11-2, VDAC3, NEK8, SEMA5A, ENSG00000269473, TAF4B, ENSG00000228974, TRBV5-3, TDRD9, ENSG00000250256,
RNU6-118P, ENSG00000255439, CDCA3, AVPR1B-DT, SLC27A3, AOX2P, EIF3G, AC005383.1, ENSG00000260240, AC010894.3, NKX2-8, ENSG00000272888, MIR5700, LINC02120, AC006449.2, CTF2P, C10orf88B, WHAMMP4, SNORA4, TIMM23, SAAL1, ZNF473, HDAC1, DYNC1LI2, LOC105369908,
ENSG00000250568, AC134043.2, ENSG00000261084, ENSG00000227236, TRMT112P8, HSD17B4, HOXA7, DPF1, NBPF1, INF2, AC074286.1, TSKU, AC005180.1, AC020908.2, CERS1, RNA5SP498, NAGS, ENSG00000259750, STING1, ENSG00000279462, PRLH, AC008443.3, AC244502.3, FHL1, ENSG00000228839,
WDR24, AC147651.3, SMG7-AS1, PCNX1, MYD88, AP001626.1, LOC100422106, MZT2A, ENSG00000283328, ACOT6, NCALD, ENSG00000258568, URI1, ENSG00000252569, RAB29, ENSG00000237130, NOL8, ENSG00000214869, KAZN, CMYA5, TUBGCP2, LINC01770, ENSG00000279466, AC068790.4, ATXN10,
ENSG00000235665, KCNA3, L34079.3, FAM124A, EPC1-AS1, TEX53, ENSG00000241946, SST, ENSG00000259191, CLDND2, KDM2A, ENSG00000280349, MAZ, CCDC28A-AS1, RSKR, ATP2A1, RSPH6A, SEC61G-DT, ENSG00000268067, MNS1, ENSG00000279481, RNF150, LOC400026, BX255925.1, H2AC6,
ENSG00000236827, BAZ1A-AS1, GPRC5B, AC107241.1, MIR3142HG, QSER1, ENSG00000244245, ENSG00000214867, ENSG00000265545, KCNH3, AC008808.1, LOC101927040, ZNF644, ZGLP1, CAMK2D, IFIT3, NIPSNAP3B, HOXB6, ODAD4, EHD2, LOC124900264, BAZ1B, AGGF1P8, ALPL, TMA16,
DNAH14, LINC02594, IGHMBP2, CPNE8, MINDY1, ENSG00000273724, EEF1AKMT2, LOC105376654, CABYRP1, RHOBTB2, PPP2R3B, AC027288.1, MIR1291, MIR4524B, MIR4484, OSBPL9, HTRA2, ENSG00000259319, PGAM1P5, DHRS11, RN7SKP142, CDH12, ENSG00000180071, LOC105376070, ZNF470-DT,
ENSG00000267797, RNU6-588P, RNU7-105P, KIF26A, RNU6-886P, EXOSC3, AC090116.1, SHISA4, ELL3, GATM, ENSG00000271526, TMEM38A, AC069209.1, FBXO15, ENSG00000254380, ENSG00000232627, TBC1D2B, ENSG00000276048, KIF21A, INSM2, LOC101928733, LRRC20, ENSG00000259164, LINC00229, ENSG00000274004,
DDX3Y, ENSG00000275372, ENSG00000230433, SELENOI, RNU6-541P, EPRS1, AP000842.1, ENSG00000264193, UBBP4, RNU6-90P, ENSG00000148362, TRAV8-4, MEX3D, CDH23, LINC02282, LPIN3, IFT70B, PDZK1IP1, ZNF713, PPP2R2D, MTCO1P58, RNU6-662P, ENSG00000271874, RAB27B, C2orf42,
BMP2K, PDE4C, SNORA64, RPL23AP85, HEMGN, ENSG00000215452, MIR548AU, MCAM, AC008438.2, PKLR, C1QTNF6, AC011465.1, TRPC3, RNU4-36P, AC004830.2, ENSG00000214347, AC011815.2, ENSG00000264373, ACTR6, ENTPD6, SLC25A6P3, ENSG00000267174, INPP5D, C1R, AC022400.2,
DHX40, AC012213.4, TMEM200C, MIR4774, LTA4H, LOC105373346, ENSG00000251032, ST3GAL4, ENSG00000235525, AL365356.3, CCDC81, TTI2, ENSG00000230570, BCL2L1, ZNF890P, OXTR, LNX1, ENSG00000240058, ENSG00000184188, FAM221B, SLC25A23, ENSG00000237212, LUM, JAM3, ANOS1,
YME1L1, ACOX1, ENSG00000225857, RNU4-70P, AC004477.2, ZNF350, SNORD25, GOT2P1, LINC00173, LOC100133252, ENSG00000215478, ENSG00000220583, AC011257.1, IGHV1-24, SH2D4A, STC2, SIRT6, AP003500.1, AC068234.3, NDUFA10, GNL3L, KIAA0586, PLEKHG7, ENSG00000254308, RPAIN,
AP001604.1, ENSG00000225880, ENSG00000281420, PDE4D, LINC02907, VAT1, PDPR, RN7SKP30, RAE1, ENSG00000259687, ENSG00000267110, EOGT, MYOM2, LOC100421658, NENFP3, ENSG00000237499, ENSG00000279370, LINC01264, S100A6, CD274, UBE2W, OLIG1, RNU7-25P, ENSG00000253822, LINC00261,
AC079447.1, AC111170.2, AC113347.4, ENSG00000279126, AL162632.3, NT5C1B, ART4, ENSG00000263627, AC116312.1, TMPRSS9, ZNF407, HK1, ADSL, ZNF20, AC090826.2, ENSG00000231544, RBPMS, RESF1, BTBD6, ENSG00000233609, AC096536.2, LINC00174, ENSG00000244932, FGF12-AS2, RN7SKP100,
ENSG00000259832, UPK3BP1, ENSG00000123009, ENSG00000227264, CES5A, RNU6-108P, BTG2-DT, FOXJ2, OTOA, C6orf120, ENSG00000260887, RPP25, DNER, PHPT1, PLD1, CD300A, NCOR1, FLNA, C8orf44, POMT2, RN7SL615P, SLC67A1-AS, GHRHR, SCARNA4, SMG5,
AGPAT3, ACADSB, CDYL-AS1, HDLBP, CNPY2, TMEM50B, LINC02893, AC090630.1, ENSG00000276530, YWHAG, ZNF503-AS2, ENSG00000255231, FOXQ1, RNU6-606P, ZNF786, IL9RP6, CD83P1, ATXN7L3P1, RIPOR1, LOC101928446, AC105105.1, MINAR1, C20orf96, POLA2, COPG2,
IHO1, PRMT5-DT, HNRNPH2, TRGV8, KBTBD4, TIGAR, HMGB3P22, APOH, LSP1, MRPS30-DT, ENSG00000241990, FAM169A, PDXP-DT, CEP131, AL137002.1, ITGAE, FAT3, MMACHCP1, EIF1, PHF21A, SMC1B, ATP9B, ENSG00000228056, NHERF1, SIL1,
AADACL4, AP001062.1, LINC01194, CNOT2, ATG7, AFG1L, THOC1, DBT, AC073367.1, LINC02026, LINC01810, TOPAZ1, ADRM1, PLEKHG2, SLC25A1, ARMC2, ENSG00000251550, IRS4, SMAP2, PYCR3, SUMO2P12, JAK3, RGR, SRGAP1, ENSG00000229468,
FAM171A1, VAV3-AS1, DTNA-AS1, MIR376B, CDH26, ENSG00000273244, LOC105374235, RMC1, ENSG00000260342, COQ8A, SLC2A9, HDAC8, RPL17P8, SMARCD1, ENSG00000267952, ENSG00000234816, SYT3, TMEM185A, THUMPD3, RNA5SP463, ENSG00000266707, AC007663.4, HECTD2, ENSG00000214460, BNIP1,
AP001269.4, ENSG00000225938, ENSG00000204196, NAT9, SLC22A3, NUDCD3, FAM30A, ZBTB1, PDCL2, KCTD5, SKA3, ZNF410, CHERP, MATK, ITGB5, OLFM2, PRKAR1B, ENSG00000271173, RN7SL471P, AC064874.1, DEPP1, TPI1P2, ENSG00000279536, RNU6-393P, ENSG00000260688,
RNU4-29P, TACC2, ENSG00000272053, PDIA4, ESRP1, PKP4-AS1, PTPRD, ZNF345, DHX32, SNW1, HYI, ENSG00000214035, DGCR2, STX12, JPH3, LINC00323, LOC124909496, DCUN1D1, NSA2, AP000146.1, MYO3A, OR10A3, LCA5L, ENSG00000280494, AC135012.2,
CHCHD2, ENSG00000213201, DSG1-AS1, DNAAF4, ARHGEF10L, SMPD4BP, NBPF21P, GOLGA3, AC113133.1, AC105429.1, ESPL1, LINC00624, ENSG00000258581, LONRF2P1, AC141586.3, AUP1, ZNF721, TBX18, MMP7, FBXO8, AC005339.1, DUSP18, DRAM1, SLC25A4, MIR4508,
SNRPGP19, ATG2A, WDR64, RNA5SP286, FOXP4-AS1, LINC02730, ENSG00000268230, AC044802.2, TMEM258, SPX, TSC2, IGHVIII-67-2, ITPR2, CHPT1, ENSG00000268997, RPS12P9, LACTB, UQCRC1, RPS15AP29, SLC26A11, ENSG00000265356, DPAGT1, AC009097.3, NAA60, ENSG00000228948,
GCNT2, GARIN2, ANTXR1, MKLN1, ZNF542P, TBCB, HSD17B3, RGS9, CPTP, MIX23, AL096828.3, NSG2, NIPA1, FAM153A, ATP7BP1, KIAA1549, ATP6AP1-DT, AL359397.2, ENSG00000230097, ENOX1, ENSG00000250103, ENSG00000235129, AC020658.5, CD33, DOHH,
EDIL3-DT, ZNF124, LINC01435, PCOTH, SCARNA17, ANKEF1, COQ2, CD46, STAMBPL1, ATF6B, ENSG00000278333, TDRD1, R3HDM2, PITPNM2-AS1, ENSG00000278952, ACSL1, ENSG00000227358, MAP1A, ENSG00000203497, ENSG00000253445, C14orf119, ZNF586, ENSG00000267322, CKS2, ENSG00000280255,
ENSG00000236862, MED23, SPEF2, DRD1, CDK9, RNU6-1322P, PLTP, UBA5, LRRC28, ENSG00000259280, RGS2, MIR3621, STX1B, MIR3177, MDGA2, AC012467.1, SRSF2, EDC3, TRAJ32, TH2LCRR, NACAP5, WNT10B, HYPK, NKX6-2, ENSG00000230769,
ENSG00000225797, ENSG00000267292, SGK2, CUEDC1, TRPC7-AS2, HCFC2, FZD1, PHF2, AC108102.1, AC022784.6, LOC100418888, LINC02226, RLIG1P1, BTD, ENSG00000273734, AL139287.1, AC012313.9, FABP5P3, RPS2P3, TTBK1, RPS12P17, TSSC4, KRTAP9-9, SAP18, GPR15LG,
UTP20, ARID2, ARX, LOC105371757, SIAH2, AL354919.2, ENSG00000250923, CCDC85C, GMCL2, LRRC24, SLC36A2, UBE2Q1-AS1, ATP5MF, ENSG00000259003, EFNA4-EFNA3, ENSG00000251204, LINC02868, H3C9P, ENSG00000253102, P3H4, MIR1827, MIR7-3HG, CDCA4, ATP13A2, SLC12A5,
PABPN1, RACK1P1, ARMC5, SS18, MPG, PGAM5, CUL1, ENSG00000181741, SMIM18, RNA5SP319, KDELR1, HOXA10-HOXA9, ENSG00000236420, ENSG00000259630, EEF1D, ATOSB, LOC105375743, ENSG00000236890, CLPTM1L, KIF13B, NRN1L, RNY3P12, ENSG00000238045, AC120498.9, ENSG00000233278,
PGR, CNOT6, RESP18, AP005131.1, ENSG00000257048, ATP8B1-AS1, ENSG00000245768, B4GALT2, C12orf42-AS1, ARL4D, SNRNP200, STRA6, ADGRB3, CCDC15, ENSG00000231017, ENSG00000228054, BLOC1S5, LINC02289, PPP4R4, USP11, LYN, ENSG00000248511, VEZT, PATL2, SNRPC,
CEP152, RN7SKP104, ENSG00000232101, ENSG00000227803, ENSG00000267530, LINC01885, CLN6, LNCTAM34A, RN7SL305P, TRIM52, LHX1, RNU6-1149P, LINC02345, MIR1972-1, TRIP4, ENSG00000254010, CHTF8, ENSG00000228957, PLEKHH2, CCM2, RPRD1A, ENSG00000228350, IGHV3-19, MIR204, ALDH3B1,
STIMATE-MUSTN1, ENSG00000229462, AL035415.1, RN7SL169P, ENSG00000275312, CYB5R1, RIBC1, RBP5, ACTN2, LOC124904695, AC006482.1, RNU6-917P, LCN10, PFDN5, POPDC3, RENBP, PTK6, ENSG00000250238, RHNO1, CHST15, ARMC3, ENSG00000225193, TDRKH-AS1, ENSG00000230328, ZFAND3,
DNAJB13, TXNL4A, ADGRF1, RNU6-103P, SMTN, ENSG00000250715, GCH1, INTS5, RN7SL340P, ENSG00000256206, ENSG00000239443, ZNF292, AL365361.1, TNS2, RNA5SP158, UNC93B1, TCTN1, RNU6-1154P, TUBA4A, AL356608.1, HNRNPH3, PYY2, ENSG00000233531, ENSG00000236269, ENSG00000258739,
AC090229.1, ENSG00000280357, AC025165.4, ENSG00000203531, GINS4, MPC1, AC078929.1, AP001972.2, ENSG00000164393, LOC100130137, RN7SL417P, MS4A3, ENSG00000229046, CKAP2-DT, AL592078.1, UNC5CL, PDS5B, RN7SL736P, RAB30, CYP21A2, AC005381.1, IGF2BP1, ENSG00000232979, TIPARP, LPCAT1,
PHOX2B-AS1, ENSG00000260382, ENSG00000233684, HHIPL2, PROSER2, RNU6-993P, SPIRE2, LVRN, FAM228A, TPTE, NDUFB2-AS1, ENSG00000215464, LSM6, HNRNPA1P49, ENSG00000251435, RNU6ATAC, VIM-AS1, LEMD2, LAMTOR5, CCDC178, GAPLINC, TJP1, SENP1, LOC105372066, LINC01634,
HSPB2-C11orf52, TRAK1, ENSG00000254002, STK32A, CAMK2N2, CCDC122, MIR526B, ENSG00000254979, ENSG00000276958, SSU72-AS1, ULK2, SYS1-DBNDD2, RN7SL25P, ENSG00000274059, SPG21, ENSG00000236447, DXO, C1QC, FARP2, MAU2, SACK1G, AP003717.1, CAPRIN2, MLEC, TMEM254,
SEC23IP, FCHSD1, AHRR, MAFK, LINC03048, ENSG00000231980, EFCAB14, RN7SL63P, PET100, ENSG00000170919, ENSG00000241035, ENSG00000223452, ZP3, FAM111B, CDRT15P3, USP34, GRHL2-DT, FAS, MARCOL, TTR, ENSG00000267433, TOLLIP, SLC35A1, MYO18A, GOLGA1,
TAPBPL, PIPOX, RNA5SP324, RAB6A, NCDN, ENSG00000235549, KIF1C, AL391834.1, TPX2, RBM4B, MTERF4, DLL3, SLC22A5, MRPL11, ARK2N, ENSG00000279133, RNF181, ENSG00000257622, MIR106B, GRK5, GNB1, ASPM, ULBP2, MUS81, TACR1,
RSPH4A, ITGA4, SLC35A2, SRCAP, ENSG00000215177, SLC38A1, PCNT, AC244517.4, ENSG00000253549, AC005726.3, ENSG00000227440, ENSG00000226658, NTAN1, RELA, KALRN, IBA57, DKK1, RNU6-401P, ENSG00000234076, LGR6, FCGR2A, MIOS, AC124067.1, FOS, IL17RC,
ENSG00000259457, EXD3, HEATR3, CLDN14, TAF5L, AP000873.4, RPL26, TRBV7-7, RIT1, ENSG00000225728, DIP2A, STK3, CDKAL1, DSCR9, ACTBP14, LOC105374971, ENSG00000243531, KIZ, CPNE3, UMODL1-AS1, SNORA71A, METTL25B, UBXN10-AS1, MADCAM1, TCTN2,
ENSG00000270666, LOC100286997, TRBV11-1, LRRC37A5P, ENSG00000267598, ENSG00000282024, POPDC1, SLC25A11, MAN2C1, MDH2, ELOC, MUC22, ENSG00000251450, BMPR1A, PDSS1, XPO5, ADGRG2, ENSG00000234509, LOC100420127, ENSG00000251440, TH, ZNF610, KMT2D, PCLAF, ENSG00000279739,
SIX1, CTCF, EMX2, MIR4727, RIC1, ENSG00000270269, RN7SL713P, AC090044.1, MT1A, TPBG, PDX1, ENSG00000279584, ENSG00000249019, WDR54, ENSG00000270558, FAM237B, H3P41, RNASE11, AC048341.2, TDRD7, RRBP1, SMCHD1, TGFBR3L, SEC23A-AS1, ZW10,
AL162713.1, MIR4521, ENSG00000246448, AC005342.1, COMMD9, HIRIP3, GARRE1, AC121338.2, ENSG00000276105, PIWIL4, DGCR11, ENSG00000233797, AC107926.1, PSMA5, KIF27, ATXN3, ZNF524, NMRK1, ARHGEF2-AS1, ENTPD1-AS1, AC093074.1, ENSG00000257545, RN7SL203P, ENSG00000232970, MBTPS1,
ENSG00000283451, DPY19L3, ENSG00000259641, MXRA7, MTPAP, MIR4272, MIR4425, ENSG00000248127, CPSF1, SPAAR, UNC5B, TMEM220-AS1, MRE11, RAD54L, RNA5SP488, RPL7P4, RN7SKP279, AC125613.1, GRK1, TNFAIP1, RN7SL121P, RORA, CTR9, EIF2AK3-DT, CAP1P2,
ENSG00000254719, MSH2-OT1, ENSG00000256371, ENSG00000235645, LOC105371824, CYRIA, AC005323.1, PLIN1, RN7SL117P, TRIM58, IGHV3-30-2, ZC3H10, TLL2, LRPAP1, AC009686.2, ENSG00000197099, SLC26A3, CREB3L2, TBCCD1, PCIF1, RTN4RL1, DNAJC5B, HELLS, IL7, LINC00645,
ENSG00000283156, ENSG00000255835, MIR3181, COX8CP1, ECRG4, LOC124902964, CFAP119, LENEP, AC025766.1, BUB3, CEP89, DLX5, RUFY4, AC068385.1, ZRANB1, TTC9, LOC107985433, CD3G, RN7SL586P, AARSD1, ENSG00000257718, SLTM, ATXN7L3, VDAC1P13, MPDZ,
OR6C70, SPON1, AC055720.1, EIF2A, UGT3A2, RN7SL208P, BICC1, ENSG00000222448, LOC105370921, DPEP2, THAP9-AS1, C2orf69, RNU6-171P, DSCAM-IT1, HGF, ENSG00000234688, LINC00682, FLRT2-AS1, CELF2-AS1, HSPA1B, TTLL11, RNA5SP160, LAMC3, HTD2, STX11,
AL135905.1, RNU6-429P, RPL7AP9, ENSG00000235672, PSMC2, TUBB4BP2, ZNF232, CXXC5, LINC00680, SIDT1, PLEC, SPTSSA, PRICKLE1, RNU7-193P, ABHD3, GPER1, AATBC, ENSG00000260282, RPRD2, NOL10, RN7SL431P, HYCC2, UNKL, TMEM140, AC117386.2,
RPL26L1-AS1, RN7SKP259, TUB, ITGAM, PLAGL1, TFB2MP1, XYLB, ENSG00000258968, SLC47A1, ZNF415P1, CDKL1, DLX6, PHB1, STAR, OTUD1, ENSG00000225746, TAX1BP3, MEF2C-AS2, SLC35B2, ENG, RNU6-656P, SLC38A8, SNTG2, ENSG00000228445, ENSG00000224086,
LOC100289479, MTND2P29, ENSG00000223571, ENSG00000233038, MIR1185-2, MRPL32, ACTN1-DT, LUCAT1, TMX4, PTBP2, ENSG00000264179, ENTPD1, AC104534.1, H4C3, AC025171.5, AL161785.2, RN7SL559P, BYSL, LOC105274304, RPL32P37, POLR3F, PATL1-DT, SPIN4, AC005100.1, H3Y1,
AL355112.1, NRXN2, PLXNA3, ENSG00000224700, ENSG00000233806, LOC105377603, ROR2, AC025284.1, AL161937.1, ENSG00000283269, AC104036.1, MTG1, TGFB2, CEP57, CYB5D1, TFIP11-DT, CCR3, LRRC57, RPL37A, MIR4314, AL020996.3, RPL22P3, ENSG00000242759, ENSG00000256100, MIR5194,
AC006435.3, LPCAT3, ENSG00000272752, ENSG00000242687, FAM227A, OSBPL11, AL354824.1, MIRLET7G, AC007333.1, CATSPER2P1, ABCB10, CTBP1, ENSG00000254765, PNPO, AC023794.6, FAM21EP, SNX29, ATF5, USH1G, MIR3170, AC135050.3, PTPN9, PPP5C, RNA5SP448, PCARE,
AL137246.1, COLEC11, ENSG00000254336, RBP1, KCTD8, ZMAT4, AC084781.1, ENSG00000279901, LYST-AS1, SIPA1L1-AS1, CD6, ENSG00000276520, ENSG00000234397, INSR, KCNQ5, DNAAF8, ENSG00000201458, TRIM45, RASSF7, ASAP3, GLRX5, ENSG00000263435, NIFKP5, ZNF827, PAPPA,
ENSG00000214549, SNORD45C, AL158211.1, GDPD3, H3P32, IFITM1, ZNF467, PLEKHA5, ENSG00000213667, SIPA1L2, RN7SL604P, GPR158, AC132872.2, VSTM2A, C19orf44, CDK5RAP2, AP000894.4, ENSG00000246334, PITPNM1, ENSG00000250244, IZUMO1, RNF123, ENSG00000274977, ABCC8, GPR107,
ERAL1, LCP1, ARHGAP27, VKORC1, TDP2, MTNR1A, TENT5A, CFAP144, AC113398.2, AC108449.1, SRRM2, ENSG00000239559, IAH1, AP001469.1, ATP2C2-AS1, POLR3C, ENSG00000233733, ENSG00000267452, ENSG00000282718, PAMR1, JCADP1, DNAJC17, ENSG00000270897, ENSG00000254119, ENSG00000253912,
NADK2, AL359397.1, DNAJA4-DT, LOC101928450, CXXC4-AS1, ENSG00000224427, NPM2, PERM1, LINC01117, AL627171.1, SERTAD2, PQBP1, SFTPB, RPS28P5, AC007327.2, ENSG00000239527, CHST9, AP005271.1, EEF1A1, FAM187A, VSIG10, ENO2, ZNF396, IGHV3-22, PCSK6,
SERPINA4, ENSG00000225194, ARPC4-TTLL3, NUP62, CASZ1, RASL10B, LBH, RNU6-487P, RPS2P37, ENSG00000200966, TTLL9, HISLA, CD55, ICA1L, ZNF295-AS1, ENSG00000256500, GPX2, HINT3, ENSG00000227262, SPACA6, ENSG00000281883, RPL12P37, CSRNP2, AFP, RPL23AP74,
LRAT, AL121583.1, WIPF1, OAF, MSRB3, CTNNB1, ENSG00000234500, AL671710.1, GSDMC, NUCKS1, ANKRD44, AC091932.1, CEP112, LINC00581, TRAPPC6A, RIMOC1, ENSG00000188801, TRAF3IP2-AS1, AL121839.2, RPL35AP17, ENSG00000270761, RPS13, CTSE, MALL, SSPN,
GNA15-DT, TRBV6-4, RBM45, SZRD1, FGFRL1, GPATCH2L, AC009145.2, NDUFV2-AS1, TRAM1L1, LRIG3, BAHD1, RARRES2P6, MIR6736, ENSG00000258445, ENSG00000259286, ENSG00000245385, LCE2D, TAGLN3, EPOR, ENSG00000234042, ENSG00000224251, ENSG00000270679, RN7SL474P, ENSG00000246263, ZNF100
